Organism: Homo sapiens
Source: Harmonizome dataset DrugBank Drug Targets
Set type: drug
Association: protein-drug associations by manual literature curation
Measurement: association by literature curation

Genes (8):
ALB CYP2C8 PTGS1 PTGS2 SLC22A6 SLCO1A2 UGT1A1 UGT2B7

Set: Naproxen
A methoxynaphthalene that is 2-methoxynaphthalene substituted by a carboxy ethyl group at position 6. Naproxen is a non-steroidal anti-inflammatory drug commonly used for the reduction of pain, fever, inflammation and stiffness caused by conditions such as osteoarthritis, kidney stones, rheumatoid arthritis, psoriatic arthritis, gout, ankylosing spondylitis, menstrual cramps, tendinitis, bursitis, and for the treatment of primary dysmenorrhea. It works by inhibiting both the COX-1 and COX-2 enzymes. (Chemical Entities of Biological Interest Ontology, CHEBI_7476)
Link: http://www.drugbank.ca/drugs/DB00788
